anxiety disorder
Homo sapiens, Harmonizome dataset GWASdb SNP-Disease Associations

A cognitive disorder that involves an excessive, irrational dread of everyday situations. (Human Disease Ontology, DOID_2030)

Link: http://jjwanglab.org/gwasdb/gwasdb2/gwasdb2/go_trait/DOID:2030
Set type: disease
Association: gene-disease associations by manual GWAS curation
Measurement: genetic association by data aggregation from genome-wide association and other genetic association studies

Genes (360):
SYT1 BICD1 SGIP1 UGDH ST6GALNAC3 GPC6 NKAIN2 LIAS MDGA2 RPL9 PDE4D PTN FLJ45872 NXPH1 TMPRSS9 GRIN2B SGCA PRICKLE2 STX8 CACNB4 RFX8 IFIH1 AATF SNTG1 DSP
PCMTD1 PXDNL CNBD1 TRIM67 DAB1 ADAM18 CSMD1 CASS4 TCF4 SLC4A5 GRM7 TLL1 ANO2 FHIT LRP1B PRDM16 SGCZ CNTN4 COL27A1 TMEM132D PKP1 PEPD SDK2 CALCOCO1 PRDM11
CYRIB GABBR2 ZMAT3 NDRG1 LARGE1 PRKCA GRID1 TNFRSF21 CTNNA2 TLR1 LSMEM1 PHEX POLR3B SMARCA2 TARS2 KPNA4 STON2 TMEM132B ELMO1 RGS6 CYP39A1 RBM23 JADE2 SENP7 PPP3CA
ANOS1 ME3 FCRL1 ARHGEF26-AS1 ACVR2A KCNV2 WWTR1 PAG1 CACNA2D2 MBP STYX LOC339298 SUPT16H DTNA CCDC40 TANK MAN2A1 SERPINB6 MTUS1 PRKD3 ZFYVE26 RBFOX3 PDZRN4 ZAP70 ARHGAP21
PREP SYNPR IMMP2L MUC16 FARP2 EPHX2 PTK2B JAG1 PTRH2 CRIM1 PICALM RFFL HDLBP UNC13C COG6 KIAA1217 DLGAP1 RPS6KA2 ATP9A FOXK2 ERLEC1 DLC1 ADARB2 LOC100507377 PALM2AKAP2
SEZ6L ADCY2 ESRRG LRRK2 NKAIN3 SRGAP3 RBFOX1 EGFL6 LEKR1 TLK1 BTG4 NIPAL1 KDM5A DNAJC5 PSD3 LOC100134391 DSCC1 GLIS3 SNX24 NALF1 CERS2 PAIP2B LINC00316 CDH13 RASGEF1A
FREM1 GALK2 ASAP1 BCAS4 MLIP CTPS2 LDB3 SIRPA CNTN1 KCNH2 ZBTB16 ANXA10 SMAD7 BPIFC CAMKMT PAX3 MED12L ARID1B BSN NTRK3 EDA LOC145845 CHRNA2 CTDSPL LINGO2
NTN1 OSMR TAFA1 MAGI1 TBC1D7 ASB1 LAYN LONRF3 LPO RAP1GDS1 SLC6A11 CLEC7A CSGALNACT2 AFAP1L1 LOC349160 SMG1 LOC284788 CHST11 ZNF423 MPO TAP1 PPARGC1A RBMS1 LHFPL3 GLP2R
SNTG2 CNTN5 THSD4 CMIP SLC25A21 CA10 TRAK1 SEMA6A SUCLG2 KCNIP4 TMEFF2 RPS15A TOGARAM1 NAV2 TRAM2 BCAS1 FAM124B SPAG16 C12orf42 GABRG3 OSBPL10 PDGFRL TENM2 MEF2C DGKB
CAPS2 CLEC4A VILL MAST4 AGR3 ANO7 SEPTIN2 VWA8 PCLO ADGRF3 ARHGAP15 COL23A1 FHOD3 LINC01588 DNAI2 ABCC9 MDN1 GALM SLC13A3 ZDHHC14 DLG2 CLECL1 LOC100288181 RELN SH3GL2
TCF7L1 GAS6 SGMS1 ANO4 HDAC9 CCDC12 ANXA9 AKAP6 ESRRB SEL1L2 KLHL3 MACROD2 LOC100506446 CACNA1A FGF14 ZNF816 PREX1 SLC35F1 CFAP58 STK31 SLC1A1 VTI1A GORASP2 FHAD1 WDSUB1
POLA1 SORL1 COL6A2 RARRES1 NTM MTUS2 TSHZ2 MORN5 CLSTN2 SH3TC2 VWC2L ZNF681 GLG1 PUM1 CNTNAP2 LINC00583 AMPD3 RHOA EXOC4 AKAP13 SLC9A2 TAFA4 ATP1A4 ADD1 SEMA6D
GABRG1 AFF3 LPP TMTC1 RAB3C LINC01550 MAGI2 ATRNL1 CCDC146 SECISBP2L ZNF365 KDM4D ACVR1 HCN1 RBM45 PRKCH SPPL3 ROR2 EPB41 HTR4 TSPAN9 ADGRG1 SYK SLC38A1 SLC35H1
PSMA8 SP100 ZNF638 PPM1E ACYP2 GALNT10 TRDN SLC22A4 CELF2 ATP2C2 DOCK2 TAF2 DHX57 DOK6 TTC39C CRTC3 PCDH9 KRT4 AGBL1 DMD CUBN TEX14 GDPD4 FBN2 SLC12A8
PRKCE RCSD1 P2RY14 GPC4 MATN2 NRG1 ANXA6 DIO3 TRPC4 MRPL19
